Elephas maximus: curated Gene Ontology annotations
Source: UniProt-GOA
Evidence codes: ISS sequence or structural similarity

apical plasma membrane (cellular component, GO:0016324)
- AQP2 (Aquaporin-2): located in, ISS

basolateral plasma membrane (cellular component, GO:0016323)
- AQP2: located in, ISS

cell surface (cellular component, GO:0009986)
- ADRA2B (Alpha-2B adrenergic receptor): located in, ISS

cytoplasmic vesicle membrane (cellular component, GO:0030659)
- AQP2: located in, ISS

mitochondrial inner membrane (cellular component, GO:0005743)
- MT-ND3 (NADH-ubiquinone oxidoreductase chain 3): located in, ISS
- MT-ND6 (NADH-ubiquinone oxidoreductase chain 6): located in, ISS
- MT-CYB (Cytochrome b): located in, ISS
- MT-CO1 (Cytochrome c oxidase subunit 1): located in, ISS
- MT-ND5 (NADH-ubiquinone oxidoreductase chain 5): located in, ISS
- MT-ND4L (NADH-ubiquinone oxidoreductase chain 4L): located in, ISS
- MT-CO2 (Cytochrome c oxidase subunit 2): located in, ISS
- MT-ND4 (NADH-ubiquinone oxidoreductase chain 4): located in, ISS
- MT-CO3 (Cytochrome c oxidase subunit 3): located in, ISS
- MT-ND1 (NADH-ubiquinone oxidoreductase chain 1): located in, ISS
- MT-ND2 (NADH-ubiquinone oxidoreductase chain 2): located in, ISS

plasma membrane (cellular component, GO:0005886)
- ADRA2B: located in, ISS
- AQP2: located in, ISS

proton-transporting ATP synthase complex (cellular component, GO:0045259)
- MT-ATP8 (ATP synthase F(0) complex subunit 8): part of, ISS
- MT-ATP6 (ATP synthase F(0) complex subunit a): part of, ISS

respiratory chain complex I (cellular component, GO:0045271)
- MT-ND4L: part of, ISS

respiratory chain complex IV (cellular component, GO:0045277)
- MT-CO1: part of, ISS
- MT-CO2: part of, ISS
- MT-CO3: part of, ISS

sarcoplasm (cellular component, GO:0016528)
- MB (Myoglobin): located in, ISS

NADH dehydrogenase (ubiquinone) activity (molecular function, GO:0008137)
- MT-ND3: enables, ISS
- MT-ND6: enables, ISS
- MT-ND5: enables, ISS
- MT-ND4L: enables, ISS
- MT-ND4: enables, ISS
- MT-ND1: enables, ISS
- MT-ND2: enables, ISS

cytochrome-c oxidase activity (molecular function, GO:0004129)
- MT-CO1: enables, ISS; contributes to, ISS
- MT-CO2: enables, ISS; contributes to, ISS
- MT-CO3: enables, ISS

nitrite reductase activity (molecular function, GO:0098809)
- MB: enables, ISS

oxygen carrier activity (molecular function, GO:0005344)
- MB: enables, ISS

peroxidase activity (molecular function, GO:0004601)
- MB: enables, ISS

proton channel activity (molecular function, GO:0015252)
- MT-ATP6: enables, ISS

water channel activity (molecular function, GO:0015250)
- AQP2: enables, ISS

mitochondrial electron transport, NADH to ubiquinone (biological process, GO:0006120)
- MT-ND3: involved in, ISS
- MT-ND6: involved in, ISS
- MT-ND5: involved in, ISS
- MT-ND4: involved in, ISS
- MT-ND1: involved in, ISS
- MT-ND2: involved in, ISS

mitochondrial respiratory chain complex I assembly (biological process, GO:0032981)
- MT-ND6: involved in, ISS
- MT-ND5: involved in, ISS
- MT-ND4: involved in, ISS
- MT-ND1: involved in, ISS
- MT-ND2: involved in, ISS

protein homotetramerization (biological process, GO:0051289)
- AQP2: involved in, ISS

proton motive force-driven ATP synthesis (biological process, GO:0015986)
- MT-ATP6: involved in, ISS

proton transmembrane transport (biological process, GO:1902600)
- MT-ATP6: involved in, ISS

removal of superoxide radicals (biological process, GO:0019430)
- MB: involved in, ISS

respiratory chain complex IV assembly (biological process, GO:0008535)
- MT-CO3: involved in, ISS

water transport (biological process, GO:0006833)
- AQP2: involved in, ISS
